# L-alanine:2-oxoglutarate transaminase activity

Organism: Drosophila melanogaster
Source: Gene Ontology annotations
Aspect: molecular function
Evidence codes: IEA electronic annotation; IMP mutant phenotype; ISS sequence or structural similarity

Catalysis of the reaction: L-alanine + 2-oxoglutarate = pyruvate + L-glutamate.

Genes annotated directly (1):
- CG1640 (uncharacterized protein): enables, IMP (part of pyruvate metabolic process) PMID:37932430; IEA; ISS

Identifier: GO:0004021
Synonyms: L-alanine:2-oxoglutarate aminotransferase activity
Parent terms: is a L-alanine:oxo-acid transaminase activity
